Organism: Rattus norvegicus
Source: Rat Genome Database disease ontology annotations
Evidence codes: ISO sequence orthology

Genes annotated directly (1):
- Cars2 (cysteinyl-tRNA synthetase 2, mitochondrial): ISO from OMIM; ISO from ClinVar PMID:16199547

Disease: combined oxidative phosphorylation deficiency 27
A combined oxidative phosphorylation deficiency that has material basis in homozygous or compound heterozygous mutation in the CARS2 gene on chromosome 13q34.
Identifier: DOID:0111489
Synonyms: CARS2-RELATED CONDITION; combined oxidative phosphorylation defect type 27; COXPD27
Parent terms: is a autosomal recessive disease; is a combined oxidative phosphorylation deficiency
